Organism: Mus musculus
Source: miEAA, miRTarBase mature

microRNAs (3):
mmu-miR-17-5p, mmu-miR-26a-5p, mmu-miR-301b-3p

microRNA set: 4930506M07Rik
